microRNA set: RP11-76C10.5
Species: Homo sapiens
Database: miEAA, NPInter mature

microRNAs (9):
- hsa-miR-106a-3p
- hsa-miR-135b-5p
- hsa-miR-15b-5p
- hsa-miR-16-1-3p
- hsa-miR-195-3p
- hsa-miR-338-3p
- hsa-miR-424-5p
- hsa-miR-497-3p
- hsa-miR-503-3p
